Sulfatase and aromatase pathway
Homo sapiens, Harmonizome dataset WikiPathways Pathways 2024

Link: https://www.wikipathways.org/pathways/WP5368.html
Set type: pathway
Association: protein-pathway associations from curated pathways
Measurement: association by literature curation

Genes (14):
CYP19A1, ESR1, ESR2, HSD17B1, HSD17B2, HSD17B3, HSD3B1, SLCO1A2, SLCO1B1, SLCO1B3, SLCO2B1, SLCO4A1, SLCO4C1, SULT1E1
